Organism: Homo sapiens
Source: Harmonizome dataset DISEASES Text-mining Gene-Disease Association Evidence Scores
Set type: disease
Association: gene-disease associations from automated text-mining of biomedical literature
Measurement: association by text-mining

Genes (10):
EXTL3, CPZ, SEPTIN1, ADD1, PRSS21, LPO, HSPD1, CD22, CAT, CD79A

Set: yaws
A primary bacterial infectious disease that results_in infection located_in skin, located_in joint or located_in bone, has_material_basis_in Treponema pallidum subsp pertenue, which is transmitted_by direct skin contact with an infected person. The infection has_symptom skin lesions. (Human Disease Ontology, DOID_10371)
